Organism: Homo sapiens
Source: Harmonizome dataset Pathway Commons Protein-Protein Interactions
Set type: interacting protein
Association: protein-protein associations from low-throughput or high-throughput protein-protein interaction data
Measurement: association by data aggregation

Genes (11):
- IKBKG (inhibitor of nuclear factor kappa B kinase regulatory subunit gamma)
- KRT33B (keratin 33B)
- TGFBR1 (transforming growth factor beta receptor 1)
- PINX1 (PIN2 (TERF1) interacting telomerase inhibitor 1)
- UBC (ubiquitin C)
- ACVR1 (activin A receptor type 1)
- NRF1 (nuclear respiratory factor 1)
- PPBP (pro-platelet basic protein)
- PHETA1 (PH domain containing endocytic trafficking adaptor 1)
- DNMT3B (DNA methyltransferase 3 beta)
- APP (amyloid beta precursor protein)

Gene set: PLEKHJ1
pleckstrin homology domain containing, family J member 1.  (NCBI Entrez Gene Database, 55111)
Link: http://www.ncbi.nlm.nih.gov/gene/55111
